Inflammatory monocyte, Lung
Mus musculus, CellMarker 2.0

Cell Ontology: CL:0000860
Papers: CD11b + lung dendritic cells at different stages of maturation induce Th17 or Th2 differentiation. Nature communications 2021 (PMID 34413303)
Tissue: Lung
Condition: normal

Marker genes (1):
- Ly6c1 (lymphocyte antigen 6 family member C1): reported as Ly-6C; experiment (PMID 34413303)
